Gene set: regulation of microtubule cytoskeleton organization
Species: Homo sapiens
Database: Harmonizome dataset GO Biological Process Annotations
Description: Any process that modulates the frequency, rate or extent of the formation, arrangement of constituent parts, or disassembly of cytoskeletal structures comprising microtubules and their associated proteins. (Gene Ontology, GO_0070507)
Link: http://amigo.geneontology.org/amigo/term/GO:0070507
Set type: biological process
Association: gene-biological process associations from curated gene annotations
Measurement: association by literature curation

Genes (105):
TRIM37, CEP131, CLIP1, GEN1, SKA1, TBCD, SLAIN2, BORA, PARP3, PLK4, BECN1, SPICE1, EFNA5, SPAST, PLK1, CLIP3, KATNB1, SKA3, ROCK2, XRCC3, TRPV4, TPR, CPAP, MID1, ARHGEF2,
SLC39A12, EPHA3, CHMP4C, CHMP4B, PSRC1, KNSTRN, DIXDC1, STMN3, CDK5RAP2, SKA2, CHORDC1, INPP5J, CHMP2B, STMN2, APC, TRIM54, CHMP1B, ECT2, CDKN1B, BMERB1, PKHD1, FES, CHMP5, SPAG5, PLK2,
CAMSAP3, RNF4, CHMP2A, AURKB, TPX2, CLASP2, MAPRE1, ARL2, CCNF, SPECC1L, CKAP2, ATAT1, CYLD, VPS4B, STMN1, RGS2, RAB6C, CLASP1, CAV3, CHMP1A, FKBP4, WNT3A, CDC42, CCNB1, CTNNB1,
NEK2, CEP250, FGF13, MAPT, NUBP1, MID1IP1, XPO1, BRCA1, MAP6D1, SIRT2, HDAC6, KIF11, EML2, SBDS, RCC2, CEP76, STMN4, SNCA, AURKA, CHEK1, CIB1, PKD1, NPM1, SENP6, PDCD6IP,
TMEM67, CDK5R1, STMND1, EML4, RACGAP1
